Gene list: melanoma
Species: Homo sapiens
Database: Harmonizome dataset KEGG Pathways
Description: A malignant neoplasm derived from cells that are capable of forming melanin, which may occur in the skin of any part of the body, in the eye, or, rarely, in the mucous membranes of the genitalia, anus, oral cavity, or other sites. It occurs mostly in adults and may originate de novo or from a pigmented nevus or malignant lentigo. Melanomas frequently metastasize widely, and the regional lymph nodes, liver, lungs, and brain are likely to be involved. The incidence of malignant skin melanomas is rising rapidly in all parts of the world. (Stedman, 25th ed; from Rook et al., Textbook of Dermatology, 4th ed, p2445). A malignant, usually aggressive tumor composed of atypical, neoplastic melanocytes. Most often, melanomas arise in the skin (cutaneous melanomas) and include the following histologic subtypes: superficial spreading melanoma, nodular melanoma, acral lentiginous melanoma, and lentigo maligna melanoma. Cutaneous melanomas may arise from acquired or congenital melanocytic or dysplastic nevi. Melanomas may also arise in other anatomic sites including the gastrointestinal system, eye, urinary tract, and reproductive system. Melanomas frequently metastasize to lymph nodes, liver, lungs, and brain. (Experimental Factor Ontology, EFO_0000756)
Link: http://www.genome.jp/kegg/pathway/hsa/hsa05218.html
Set type: pathway
Association: protein-pathway associations from curated pathways
Measurement: association by literature curation

Genes (71):
FGF6, CCND1, PIK3R1, FGF14, PDGFRB, FGF13, FGF18, FGFR1, PDGFA, CDH1, AKT2, RAF1, PIK3CA, CDKN2A, CDK4, PDGFD, E2F3, PDGFRA, MDM2, FGF16, HRAS, E2F2, FGF4, ARAF, BRAF,
MAP2K1, FGF3, FGF23, PIK3CB, EGFR, FGF9, MAPK1, MAP2K2, FGF20, CDK6, PIK3CD, CDKN1A, FGF11, NRAS, RB1, EGF, AKT1, PIK3R3, FGF21, MAPK3, FGF8, BAD, HGF, FGF2, FGF1,
PIK3R5, KRAS, MITF, PDGFC, TP53, MET, PIK3R2, IGF1, FGF17, FGF12, E2F1, FGF5, PDGFB, FGF22, PIK3CG, PTEN, IGF1R, FGF7, FGF19, FGF10, AKT3
